Organism: Mus musculus
Source: miEAA, GO Annotations indirect mature

microRNAs (7):
- mmu-miR-466d-5p
- mmu-miR-24-3p
- mmu-miR-466l-5p
- mmu-miR-758-3p
- mmu-miR-466k
- mmu-miR-466i-5p
- mmu-miR-335-3p

microRNA set: rod spherule (GO:0044317)
